Organism: Mus musculus
Source: miEAA, miRTarBase mature

microRNAs (4):
- mmu-miR-190a-5p
- mmu-miR-340-5p
- mmu-miR-34b-5p
- mmu-miR-9-5p

microRNA set: Pvrl1
